TG(18:1(9Z)/22:1(13Z)/22:5(7Z,10Z,13Z,16Z,19Z))
Homo sapiens, Harmonizome dataset HMDB Metabolites of Enzymes

Link: http://www.hmdb.ca/metabolites/HMDB49978
Set type: metabolite
Association: protein-metabolite associations by manual literature curation
Measurement: association by literature curation

Genes (34):
APOC3 CPT1B CETP PNLIPRP1 CES1 MGLL DGAT2 CPT1A MOGAT3 APOA4 CPT2 CD36 APOB APOA5 DGAT1 LPL LIPA PLB1 MTTP MOGAT2 LIPG APOE CEL PNPLA3 PNLIPRP2
P4HB PNPLA4 SLC27A1 MOGAT1 APOA1 LIPE LIPF PNLIP LIPC
